DGIdb Drug Targets 2026
Organism: Homo sapiens
Source: Harmonizome
Sets of proteins targeted by drugs by data aggregation

ABX-MA1: MCAM
TEGASEROD: HTR4, HTR2B
ERYTHROMYCIN GLUCEPTATE: MRPL36, RPSA
BUTORPHANOL TARTRATE: OPRK1, OPRM1
TRICHLORMETHIAZIDE: SLC12A1, CA4, CA2, CA1, SLC12A3, KCNMA1
N-CHLOROMETHYL-BRUCINE: CHRM5, CHRM4, CHRM2, CHRM3, CHRM1
ALT-801: TP53
PCI-27483: F7
COMPOUND 8E [PMID: 23044371]: SENP1
QRFP26 (26RFA): QRFPR
ALX 1393: SLC6A5
ANTHRAQUINONE ANALOGUE: ERBB2
MK-4721: PSCA
NANOLUCIFERASE-LABELLED RELAXIN: RXFP1
EGFR INHIBITOR: EGFR
RXDX-103: CDC7
CILANSETRON: HTR3A, HTR3B
GENE TRANSDUCTION AGENT: NFE2L2
GNE-9605: LRRK2
[125I]CCL8 (HUMAN): CCR1, CCR5
TERAZOSIN HYDROCHLORIDE HYDRATE: GAA
CC-115: PRKDC, TSC2, TSC1, PTEN, MTOR, PIK3CA
[125I]NEUROMEDIN U-25 (HUMAN): NMUR1, NMUR2
COMPOUND 11JJ [PMID: 1656041]: HMGCR
NALOXONE METHIODIDE: CTDSP1, EHMT2
BENZTROPINE: SLC6A19, SLC6A3, CHRM1
PLASMIN: FGG, FGA, FGB, PLG
CIGB-552: COMMD1
(5Z)-1-(2-FLUOROPHENYL)-2-SULFANYLIDENE-5-(THIOPHEN-2-YLMETHYLIDENE)-1,3-DIAZINANE-4,6-DIONE: RGS4
COMPOUND 2 [DREYER ET AL., 1991]: HMGCR
